# negative regulation of L-glutamate import across plasma membrane (GO:0002037)

Organism: Homo sapiens
Source: miEAA, GO Annotations indirect mature

microRNAs (3):
hsa-miR-145-5p, hsa-miR-155-5p, hsa-miR-31-3p
